microRNA set: regulation of ubiquitin-specific protease activity (GO:2000152)
Species: Homo sapiens
Database: miEAA, GO Annotations indirect mature

microRNAs (2):
hsa-miR-193b-3p, hsa-miR-615-3p
